GO0060664 epithelial cell proliferation involved in salivary gland morphogenesis
Homo sapiens, miEAA, miRWalk GO mature

microRNAs (12):
hsa-miR-192-5p, hsa-miR-215-5p, hsa-miR-203a-3p, hsa-miR-335-5p, hsa-miR-125b-5p, hsa-miR-1-3p, hsa-miR-92a-3p, hsa-miR-26b-5p, hsa-miR-146b-3p, hsa-miR-19b-1-5p, hsa-miR-19a-3p, hsa-miR-186-5p
